# Hyaluronidase deficiency

Organism: Homo sapiens
Source: Orphanet rare diseases and associated genes

A rare form of mucopolysaccharidosis characterized by abnormal storage of hyaluronan in lysosomes due to deficiency of hyaluronidase 1. Clinical manifestations include knee and/or hip pain associated with swelling, diffuse joint involvement with proliferative synovitis and occurrence of multiple periarticular soft-tissue masses, short stature, and dysmorphic craniofacial features (such as flattened nasal bridge, bifid uvula, and cleft palate).

Associated genes (1):
- HYAL1 (hyaluronidase 1): disease-causing germline mutation(s), PMID:10339581

Identifier: ORPHA:67041
Parent terms: is a Mucopolysaccharidosis; is a Lysosomal storage disease with skeletal involvement
